microRNA set: primitive hemopoiesis
Species: Homo sapiens
Database: miEAA, miRPathDB GO Biological process mature

microRNAs (7):
hsa-miR-200c-3p, hsa-miR-29b-3p, hsa-miR-101-5p, hsa-miR-9-5p, hsa-miR-29c-3p, hsa-miR-29a-3p, hsa-miR-5682
